Superficial spreading malignant melanoma of skin
Homo sapiens, Enrichr library DisGeNET

Set type: genes associated with a disease
Resource: https://www.disgenet.org

Genes (22):
- ALDH7A1 (aldehyde dehydrogenase 7 family member A1)
- BRAF (B-Raf proto-oncogene, serine/threonine kinase)
- CCND1 (cyclin D1)
- CD14 (CD14 molecule)
- CDKN2A (cyclin dependent kinase inhibitor 2A)
- CXCL8 (C-X-C motif chemokine ligand 8)
- FABP7 (fatty acid binding protein 7)
- IFNG (interferon gamma)
- IL1B (interleukin 1 beta)
- MIR191 (microRNA 191)
- MIR933 (microRNA 933)
- MTAP (methylthioadenosine phosphorylase)
- NF1 (neurofibromin 1)
- NQO1 (NAD(P)H quinone dehydrogenase 1)
- NRAS (NRAS proto-oncogene, GTPase)
- PLD1 (phospholipase D1)
- TAFAZZIN (tafazzin, phospholipid-lysophospholipid transacylase)
- TFAP2A (transcription factor AP-2 alpha)
- TP53 (tumor protein p53)
- YAP1 (Yes1 associated transcriptional regulator)
- YY1AP1 (YY1 associated protein 1)
- ZNF668 (zinc finger protein 668)
